Organism: Canis lupus familiaris
Source: Gene Ontology annotations
Aspect: cellular component
Further genes annotated only to more specific terms: 1062
Evidence codes: IEA electronic annotation

Genes annotated directly (1):
- VRK2 (VRK serine/threonine kinase 2): located in, IEA

GO term: organelle envelope
A double membrane structure enclosing an organelle, including two lipid bilayers and the region between them. In some cases, an organelle envelope may have more than two membranes.
Identifier: GO:0031967
Parent terms: is a cellular anatomical structure; part of membrane-bounded organelle; part of intracellular organelle
Child terms with annotated genes: nuclear envelope (294); mitochondrial envelope (786); organelle inner membrane (523); organelle outer membrane (185); organelle envelope lumen (81)
